# rhombomere 6 lateral wall

Organism: Mus musculus
Source: Alliance of Genome Resources curated wild-type expression
Aspect: anatomical structure

Genes expressed here (1):
- Celsr2 (cadherin, EGF LAG seven-pass G-type receptor 2): (TS15, RNA in situ) PMID:11677057

Further genes annotated to more specific terms (1):
Hoxb1

Identifier: EMAPA:16502
Parent terms: is a rhombomere lateral wall; part of rhombomere 6
Child terms with annotated genes: rhombomere 6 marginal layer (1)
